Gene set: REST_MCF-7_hg19_1
Species: Homo sapiens
Database: Harmonizome dataset ENCODE Transcription Factor Binding Site Profiles
Set type: transcription factor binding site profile
Association: gene-transcription factor binding site profile associations by binding of transcription factor near transcription start site of gene in cell line
Measurement: transcription factor DNA-binding by ChIP-seq

Genes (1317):
TMEM179, SLC35B1, RIC1, FBRSL1, PLA2G4C, ZNF579, LOC100129361, PPP4R3A, SLC2A1, SMPD3, SLC9A1, ALG3, SNX1, MIR575, FRMD6-AS1, CMAS, TARS3, TAF5, ZNF768, GARS1, ZNF664, ITGAV, RGL4, NCAPG2, OR4X2,
SYT5, STC2, RPS4X, TRIQK, GAPVD1, MMAA, COQ6, NOL7, SKIC8, KCNS2, PYY2, GADD45G, PTEN, PPM1N, MIR1224, VTRNA1-2, DPP3, CBLB, MXD1, CHCHD4, ZBTB25, TSG101, BEX2, CDK5RAP1, SNORD68,
PRLHR, POLR3E, BCDIN3D, OLFM1, ACVR1, LRP3, TUBGCP4, ZNF724, SLC68A1, TIPARP-AS1, HERC4, CRIP2, MARCHF11, MIR1282, CRYBA2, ZDHHC6, COL1A2, TMPRSS13, ZNF79, FAM24A, MIR132, PBRM1, CHGB, LOC285626, ERH,
SLC1A5, MIR3687-1, TRIM32, NEAT1, IKBKG, PPP3R2, FBXL15, APLP2, SYNJ1, C9orf43, HRH3, H4C4, C8orf33, KCNJ6, PDE6D, MYRIP, PAQR4, STXBP5L, RHOBTB3, FMO9P, CYP1B1, PRUNE2, PCSK2, SYT13, GLRA3,
ZC3H10, CNTNAP2, BCL2L11, LOC100288748, NSG2, TENT5C, POLR2D, MADD, FNBP4, DANCR, CRH, JKAMP, GALNT9, KCNC1, H3C1, SLC26A4, VSTM2A, FAM169A, SP3, FAM161B, ZHX1, GRM4, SNHG6, FRMPD4, SPR,
SYT4, GATA3, PDLIM7, ENDOV, TGS1, MGAT2, PCK2, PCDHGA4, CRY2, LYSET, SLC38A6, ADO, RPS7, PLK2, C17orf75, CRTC1, ATAD2, PUS3, SYT14, ZNF703, DGAT1, SEPHS1, SCRT2, MBP, BFAR,
KLHL25, PLSCR5, GPC5, NAT9, CGREF1, RIC3, GPR35, MIR4523, ACD, LHFPL5, SNORD36B, SDC4, NEFH, GAD2, SCN3B, FAF1, ANKRD29, CPZ, GNAI3, SLEAR, CBX5, SVOP, SNORA71E, HNRNPUL2, SRSF3,
TLCD1, NDUFAF3, HTR5A, GABRB3, PARD6A, TRAF3IP2-AS1, CHAT, TBCC, SLC1A4, CDC42EP2, TNRC18, NOP14-AS1, TRPV1, MCU, AMD1, H3-3B, NFASC, ZNF10, CPLX2, CPSF1, ZNF621, GSX1, HADHA, PCLO, TSC22D2,
VGF, ERMARD, NELFB, MRPL57, NMD3, L3HYPDH, HSBP1, TMEM145, SCG3, RPL10A, CCDC6, SETD5, CSRNP2, MIR4429, LOC200726, VIP, PSMB7, MDM2, CACNA1B, MTG2, CHGA, RAB41, DDX23, ELF3, MICU1,
CRYGB, NEFM, NXF1, OAS3, CYP26A1, MIR516B2, CREG2, UNC50, LINC01011, RPL18, PPFIA3, GLP1R, KIAA0319L, MIR3648-1, PHYHIPL, VEZF1, TMEM40, RPLP1, PIGH, AMACR, ZSWIM8, ST8SIA3, FBXO21, ZSWIM5, PRH1-PRR4,
HNRNPA1, TBC1D23, SLC17A6, MYC, CYB5A, STX6, HEY1, HSPD1, CNNM3, NRIP1, NEBL, SNORA44, FGD2, LIPT2, SLC6A5, TRIM4, RPL7L1, ACTL6B, ARID2, CHPF, INHBB, ZFAS1, ZBTB26, PRXL2A, LGR5,
OR1E1, S100A9, ABCB6, RXFP3, SERPINA10, HPCA, SNORA6, CLTC, KRT18, MISP, EPC2, CA10, XPR1, APBB1, EXOSC3, TTLL11, IFIT1B, ECE2, CHCHD7, ZNF282, IPO13, RPRML, HNF1A, PYGB, MIR3131,
MIR219A2, H2AX, KRT8, NOA1, BRWD1, VPS9D1, TMEM121B, MTF2, RPS6KA6, PCDHGA7, PAXBP1-AS1, TMED9, NCDN, UNC13D, C2CD4C, CRMP1, CPNE4, SLC15A4, CNRIP1, TBK1, SLC39A3, ANKRD46, GLRA1, ATOSA, BEX1,
HNRNPL, CSKMT, SCAF8, PHLDA3, STMP1, CCT2, TMEM64, NYAP2, ID2, ZSCAN4, SLC35F1, CENPB, OPTC, DPP10, AP1S2, MIR1245A, SLC25A51, CADPS, HS3ST1, RFPL4B, SCG2, C19orf73, NLRP6, CASKIN2, ZNF239,
CELF3, MYO1D, FSAF1, GNA13, RPL13, SLC35F4, SNORD88A, OR10A4, MIR7-3HG, MAF1, NTPCR, KRABD1, SNORA17A, HADHB, CPLX3, LIPA, INSM2, OAZ1, ANKRD34C, RMND5B, LZTR1, CTNNBL1, KCNH6, PDE1B, RIMS2,
GPR135, HCN3, KRT19, COG4, SDSL, TPH2, NMS, PCDHA5, NUFIP2, SLC8A2, NPAS4, WAC, WHAMM, ZFP36L2, MAN2C1, SF1, HTR1A, RPL24, LANCL2, MATCAP1, SPTSSB, HNRNPA1P10, HSPE1, FAM53C, PSD,
PGAM5, CACNG2, B4GALNT4, BBC3, MAPK8IP2, PITRM1, GTF3C4, RAB3A, APAF1, MC1R, HPCAL4, LRP6, MIR191, TRIM67, TMEM229A, SMARCD2, KMT2E, BAG5, ABCC8, PTCD1, PPM1E, PENK, H2AC20, SEC61A1, MIR4449,
PRSS45P, IL10RB, AZIN1, REV3L, SKP1, CAMK2N2, KLHL2, ECSIT, CCNC, SEZ6, ACYP1, CNGA3, ANK1, MIR4669, DYNLT2, GABPB1, EPHA10, SLC25A24, KAT6A, SHOX2, TMTC1, ANKRD22, NFE2L2, HHATL, ZFP36L1,
PDCD6IP, SLC25A21, SHARPIN, PAIP1, LHX3, SNORA21, TAOK1, RAB28, PDE2A, GABRD, DCAF5, RPL36AL, GPR6, OAS1, ACTR8, FSTL4, CHRNB2, POLR2A, DDX31, RPP25L, AZI2, SMARCAD1, SPAG9, PTPRO, VTRNA1-1,
DPH2, EEF2, ZSCAN29, SNORD43, RPSA, BBS7, CYB5R4, SRRM4, CLDN11, OSTM1, H2BC5, ANKS3, SNORA61, FAM78B, MIR3913-2, LDHAL6A, HS3ST2, CPEB2, MEX3B, ZNF688, WDR20, SLC71A1, SLITRK1, CALM1, MRFAP1,
RIMKLA, FBLL1, MIR4651, BDNF, CNOT11, PLBD2, MIR3912, BTG1, MAGEF1, SPHK2, NXPH1, KLF5, LOC100294362, PPME1, TMEM131L, PEX39, SNX17, HEATR5A, MIR3615, PABPC1, MARCHF4, NDRG1, SNORD88B, SNORA71D, NMNAT2,
MIR1245B, H2BC21, DNER, MIR124-2, GRM1, PRUNE1, BNIP1, WDSUB1, EPCAM, ZC3H6, HSPE1-MOB4, GCLM, SNORA26, TIPARP, SERPINC1, NDUFA5, RPS3, XBP1, LOC730101, DNAJB12, RTN2, KDM5B, GABRA1, IKBIP, ACSF3,
UNC13C, RPL37, SLC39A6, STMN2, SNAP25, SCD, TMED2, ATAD3B, ARR3, KRT17, ESRP1, CTNNB1, LOC100240734, CCDC85A, CEACAM18, SEZ6L, OGFOD3, PBX3, GOT1, DIRAS1, TUT1, GNAO1-AS1, FMO4, ATP5MF, GLRA2,
STAT1, FAM234B, RPP25, IL17F, GABPB1-IT1, INTS5, SEPTIN2, GULP1, TSEN54, LARP1B, ANKRD37, RAMP2, DPYSL4, INTS15, CRBN, MT1DP, CLRN1, TUBB4B, IER5, BRINP1, PIRT, RPL23, QSOX2, MRPL39, CEP15,
STK17B, MIR212, SLC25A15, DDX59, PYM1, DALRD3, EIF2B5, VPS33A, DKK3, DLD, PSMA7, MINDY1, ATP6V0A1, RNF213, C6orf120, TTC39B, MAPK11, LRCH3, CAMSAP2, TALDO1, DRD2, IER5L, NABP2, IL9, BEGAIN,
ACVR1C, CNKSR3, SFN, DDX1, APMAP, FAM217B, TNR, ZNFX1, CCNL1, SF3B3, GDF6, RPH3A, KCNB2, ZDHHC22, KLHL7, GHSR, SEZ6L2, MROH2B, DSP, ONECUT2, RBBP8NL, WDR27, BZW2, S100A10, DDX25,
RPL3, CCT6A2P, MIR526A2, EPAS1, CNTN1, DDX39B, DPP8, MIR4519, ANKRD13B, DEF8, C3orf80, CARTPT, PAK2, ARL4C, CEP95, MFN1, ARRDC3, TMEM198, KCNH8, TOB2, MIR1253, TRMT61A, CCDC170, LGALS3, DDX5,
ATP1A1, LRRC37A3, CFAP299, HNRNPUL2-BSCL2, FEM1C, RAB39A, TRAF4, NHERF1, ZBTB7B, SLC12A5, PTPRN2, OR1I1, SEMA3C, CCNT2, PLAG1, MIR425, RPL7A, PRG3, GPR78, AGPAT5, SLC2A4RG, GRIN3A, ASB6, PTBP3, NOTUM,
GTF2H3, POLR2L, BSX, GOLGA7B, SYP, NME1-NME2, PEX5L, NENF, EIF2S1, MEX3D, GABARAPL2, SYCP2, COA8, CEACAM5, CNTN2, OLFM3, DCP1B, DNAAF8, NPPB, SLC7A14, TFRC, GPRIN1, OSER1, DISP2, BMS1,
MORN2, CDKN2B, DISP3, RELL2, RINT1, EEF1AKMT2, CALB1, MIR124-3, ZNF623, ATE1, TTC9B, SCHIP1, PCSK1, GPRC5A, FOXO3, EPRS1, XKR4, GFM1, AKAIN1, RARS1, MIR1257, KCNV1, MIR3649, NCALD, EPHB4,
LHFPL4, GTF3C6, GEMIN8P4, NMBR, MACIR, KLLN, TNFAIP2, RPL41, ZDHHC8BP, H2AC21, NT5DC3, ATP6V1D, KCTD5, CNBP, GCN1, ENPP1, UNC13A, TIGD3, UCK2, MIR7-3, ANKHD1-EIF4EBP3, CNTNAP5, GPR160, PRTG, HNRNPAB,
SLX9, CCT5, SYN1, HNRNPH3, BARHL1, ZBTB4, CREB1, VWC2L, GDAP1L1, NOL3, CABP1, KMT2A, P2RX7, MYT1, COA5, BICDL1, ZNF23, NXNL2, RPS6, OR1E2, GAREM2, TMEM43, TSPOAP1, CDC5L, LIMD2,
EML2, DPYSL2, SRD5A3, RIMS1, FLOT2, EIF2B1, HDAC3, SCRT1, VSIG10, CBLN1, EPB41L4B, TP53I3, ELOVL2, HDLBP, GPATCH2L, TKT, DIDO1, SERPINA3, MOB4, KLHL42, FOS, AMIGO2, ERN1, ZNF367, SEC11C,
RPL29, TAF4, TPD52L1, FOSL2, ABI2, SEC14L5, CACNG4, SPATA2, RBM45, GUCY1A2, C2CD3, POLE3, SLC5A4, TCERG1, FCRLB, MIR184, RAP2B, HNRNPD, LGALS8-AS1, RAPGEFL1, ZBTB10, LBX2, ZNF800, LRP12, VSTM2L,
EIF2B4, PLEKHH3, ACSL6, HBA2, RETSAT, KCNC2, NPPA, ZFAND5, SKA3, SNORD12C, GCM2, MYO1A, SLC25A16, TMEM181, PLGRKT, PMAIP1, CAMKV, CITED2, LAMP5, RBM39, H4C1, SYT6, PPM1L, HSP90AA1, SNRNP27,
TAAR5, TBL2, SCN2A, ASPHD1, NFKBIA, NELFA, DBI, RAB37, KCNMA1, RPL28, SNORD15A, NEUROD4, RPS15, HPS4, SRRM3, NRCAM, HAPLN2, LLGL2, OOEP, SNHG7, SCAMP5, GPD2, LGI4, CEBPB, EMC8,
NME1, LINC01547, ZNHIT3, SRA1, GRID1, SCAP, RCE1, STYXL1, PLD2, LATS1, TRIM9, RGS17, PACRG, POR, E2F3, POU4F2, LHX1, FGF18, TAOK3, DYNLL2, EXOC5, EIF4E2, PRMT8, OR2Z1, CYP27C1,
AP3B2, NRF1, INA, OPRM1, WDR17, ELMO3, MAPK6, INSYN1, FERD3L, TEFM, BIRC5, MFSD12, NCOA5, ZNF664-RFLNA, EPS8, GNAO1, PDZD2, PCSK1N, DIABLO, GTF2A1, RPL8, IFT46, MEGF6, SKOR1, MRS2,
RNF19A, BRWD1-AS1, HSP90AB1, PCDHA13, PHIP, MEIG1, GRIA2, SNORD12B, MTSS1, ANP32E, MTCL3, FRA10AC1, PI15, GADD45B, HEBP2, CDC42SE1, POU4F3, PRSS23, NRSN1, KRT86, H1-4, PTPRT, PPP1CB, DUT, GLTP,
CPSF4, EXOSC6, EED, PEX13, NTSR2, SNORD12, GABRG2, SALL4, LAMB3, PPIA, TMEM196, IDNK, ATP5MF-PTCD1, RUNDC3A, NTMT1, LRRC24, DNMT3A, CELF4, TSPAN4, ERVK13-1, ATAD2B, FGF12, ARPC1A, MALAT1, HBQ1,
TTC9C, IFIH1, SHISAL1, POLR3A, VSIG10L, CST6, SARM1, MARK3, ZNF706, ATP6V1B2, SLC36A4, ADAM6, DDI1, GJD2, CLVS1, WDR35, KEAP1, STRIP2, PHF14, SLC6A6, COL5A3, USPL1, ATPSCKMT, ACAN, CLK1,
TOB1, VCPKMT, DVL3, L1CAM, SAMTOR, MMP24, NPC1, CELF6, FAM89A, TMEM68, MGAT5B, AHCTF1, CHKA, HMGN2, MIR133B, SPIRE2, AP5M1, MCEE, LRIT2, OGA, RABGEF1, SPINT3, AGO1, MLLT11, SMIM11,
EPHA1, MRPL40, PDCD1LG2, HES3, PODXL2, ROBO3, GTF3C5, MAD2L1, NAA38, P2RX5-TAX1BP3, NIM1K, PKP1, CPNE9, AMER3, MDH2, UGCG, CELSR3, BSN, ADCYAP1, ABTB3, MTERF4, C2orf76, CCDC92, SCN1A, MT2A,
PSMG1, GID8, CEMIP, ENOX1, FIGN, DRD3, GGCX, ALK, SNHG11, ZFP64, TMEM238, VSX1, ACTG1, ZSWIM6, SLC39A9, SST, TTC21B, YIF1A, MOSMO, ANKHD1, RAB11FIP4, CALCOCO2, CPLX1, CTXN2, CLEC10A,
CBLN4, JAK1, HAUS7, SLC44A1, RNF13, TRIM25, GJA10, CDK19, PTP4A1, NAB2, DNTTIP2, HCN2, LOC729911, SLC35G2, MID1, SAP30, PTPRR, MAPK7, MAFB, SYT7, MAP3K9, OGDHL, ALKBH6, MOAP1, CYP4F29P,
LETMD1, CTNNA2, RABGAP1, ZNF326, SNORA57, COX4I1, PERP, HNRNPH1, AMOTL2, TEDC2, MRPS10, GRIN1, PCBD2, XKR7, OVOL2, HRCT1, STMN3, SLC29A2, PPARGC1A, UCN, TBC1D5, SENP6, HSPA1L, OSGIN2, KCNQ1OT1,
ABHD2, GAD1, ANXA5, ETS2, SLC25A13, MLPH, KCNB1, LDHA, LINC00485, H4C16, HNRNPA3, KLHL35, PPDPF, MAPK8IP1, MPHOSPH10, GNG4, ABLIM2, MED22, PHF21B, CARMIL3, MRPL1, IGSF9, NPM1, MIR3913-1, INTS6,
SIX6, NR6A1, PNMA2, ZNF276, GADD45A, SRRD, MANEAL, FOXK1, DAPK3, NPDC1, CLDN4, KRT33A, CHRNA2, PCDHA12, FBXO27, TMEM268, GPR158, RPS16, PUS10, B9D1, FBXO28, REST, GNL3, APLN, WDR11,
PBLD, SAAL1, ELAVL3, KCNK12, FAM43A, LRP11, GFI1B, TMEM151B, GRM2, DBX1, UBE2D1, NALF2, TBC1D30, AP1G1, ETNK1, CATSPERZ, XKR9, HIRA, BDKRB2, CLRN1-AS1, ZNF655, HEXD, JUNB, P2RX5, CASD1,
RUSF1, NRXN1, NDUFC2, TRMT5, BSN-DT, STARD7, GLE1, ABHD5, GPS2, KCNH4, TADA1, DPY19L4, C2CD4A, PTPRN, SCRIB, NDUFC2-KCTD14, CYP2B6, GABBR2, SS18L1, GMPPA, HDAC6, HCN1, UNC80, LACTB2, CUEDC1,
IL12B, FSTL5, CMTR2, DDX50, HES1, PKM, DHX57, MCUR1, SNTG1, TMEM242, IDI1, SGMS1, DENND1A, ZNF197, PCDH8, MAX, NMNAT3, SCAND1, CDK5R1, SNORA16A, VIL1, GNPAT, BPIFA4P, MYLIP, RPS27L,
SNORA11B, NAT8B, GDAP1, ANKMY2, SCGN, EFNB1, DHRS13, COQ2, FBXL16, POLR2B, VTI1A, CYP46A1, POU3F1, ELP2, SNHG12, CACNG3, PCIF1, RAB3C, CDK13, KRT10, KLC1, SUV39H2, FASN, TRPC7, ZBTB1,
ELMOD3, SNORD24, ELAVL2, MIR219B, CEP350, OTOP3, RNF19B, TIGD1, VTRNA1-3, RESP18, MTCH1, PRKN, XPO1, SYNDIG1L, SLC38A12, STT3B, KCNK3
